DNA-templated transcription elongation
Candida dubliniensis CD36, Gene Ontology annotations

The extension of an RNA molecule after transcription initiation and promoter clearance at a DNA-dependent RNA polymerase promoter by the addition of ribonucleotides catalyzed by an RNA polymerase.

Identifier: GO:0006354
Synonyms: DNA-dependent transcription, elongation; DNA-templated transcription, elongation; transcription elongation, DNA-dependent; transcriptional elongation, DNA-dependent
Parent terms: is a RNA biosynthetic process; part of DNA-templated transcription
Child terms with annotated genes: transcription elongation by RNA polymerase II (4)
Aspect: biological process
Evidence codes: IEA electronic annotation

Genes annotated directly (1):
- SPT5 (transcription elongation factor): acts upstream of or within, IEA

Further genes annotated to more specific terms (3):
- SPT6 (chromatin-remodeling histone chaperone)
- CD36_54250 (transcription elongation factor)
- ELA1 (elongin A)
